PMC4196925-pone.0109760.s005.xlsx-Supp Table 1 Genes In Immune mo-RREB1 Mod RREB1
Homo sapiens, Enrichr library Rummagene transcription factors

Study: PMC4196925
Set type: gene sets mined from supplementary tables of open-access papers
Resource: https://rummagene.com/

Genes (93):
- AHR (aryl hydrocarbon receptor)
- ANKRD42 (ankyrin repeat domain 42)
- APP (amyloid beta precursor protein)
- ARHGAP31 (Rho GTPase activating protein 31)
- ATF4 (activating transcription factor 4)
- BLOC1S6 (biogenesis of lysosomal organelles complex 1 subunit 6)
- BLTP2 (bridge-like lipid transfer protein family member 2)
- BTBD3 (BTB domain containing 3)
- C8orf44-SGK3 (C8orf44-SGK3 readthrough)
- CCDC88A (coiled-coil and HOOK domain protein 88A)
- CCNYL1 (cyclin Y like 1)
- CCNYL2 (cyclin Y like 2 (pseudogene))
- CCNYL3 (cyclin Y like 3 (pseudogene))
- CERS6 (ceramide synthase 6)
- CHRAC1 (chromatin accessibility complex subunit 1)
- CLPB (ClpB family mitochondrial disaggregase)
- CNTLN (centlein)
- CPED1 (cadherin like and PC-esterase domain containing 1)
- CPM (carboxypeptidase M)
- CRYBG3 (crystallin beta-gamma domain containing 3)
- CTIF (cap binding complex dependent translation initiation factor)
- DDX21 (DExD-box helicase 21)
- DELE1 (DAP3 binding cell death enhancer 1)
- DIAPH2 (diaphanous related formin 2)
- DIPK2A (divergent protein kinase domain 2A)
- DNAAF9 (dynein axonemal assembly factor 9)
- DUSP6 (dual specificity phosphatase 6)
- DYM (dymeclin)
- EAF1 (ELL associated factor 1)
- EIF2AK4 (eukaryotic translation initiation factor 2 alpha kinase 4)
- EIF5 (eukaryotic translation initiation factor 5)
- FAM156A (family with sequence similarity 156 member A)
- FAM156B (family with sequence similarity 156 member B)
- FUT4 (fucosyltransferase 4)
- GLUD1 (glutamate dehydrogenase 1)
- GLUD2 (glutamate dehydrogenase 2)
- GRK3 (G protein-coupled receptor kinase 3)
- INSR (insulin receptor)
- IRAK1 (interleukin 1 receptor associated kinase 1)
- KCNC3 (potassium voltage-gated channel subfamily C member 3)
- KCTD3 (potassium channel tetramerization domain containing 3)
- KLF11 (KLF transcription factor 11)
- KLF4 (KLF transcription factor 4)
- KLF6 (KLF transcription factor 6)
- KLHL15 (kelch like family member 15)
- LDLRAD3 (low density lipoprotein receptor class A domain containing 3)
- LRRC59 (leucine rich repeat containing 59)
- MAFB (MAF bZIP transcription factor B)
- MAPK6 (mitogen-activated protein kinase 6)
- MCFD2 (multiple coagulation factor deficiency 2, ER cargo receptor complex subunit)
- MEMO1 (mediator of cell motility 1)
- MITF (melanocyte inducing transcription factor)
- MMGT1 (membrane magnesium transporter 1)
- MTDH (metadherin)
- NCEH1 (neutral cholesterol ester hydrolase 1)
- NCOR2 (nuclear receptor corepressor 2)
- NEK4 (NIMA related kinase 4)
- NIPSNAP2 (nipsnap homolog 2)
- NLN (neurolysin)
- OCRL (OCRL inositol polyphosphate-5-phosphatase)
- OTUD1 (OTU deubiquitinase 1)
- P2RX7 (purinergic receptor P2X 7)
- PLBD2 (phospholipase B domain containing 2)
- PLEKHG2 (pleckstrin homology and RhoGEF domain containing G2)
- POFUT1 (protein O-fucosyltransferase 1)
- PPARGC1B (PPARG coactivator 1 beta)
- RAB39A (RAB39A, member RAS oncogene family)
- RIC1 (RIC1 partner of RAB6A GEF complex)
- RNF217 (ring finger protein 217)
- RREB1 (ras responsive element binding protein 1)
- SERPINB8 (serpin family B member 8)
- SETD7 (SET domain containing 7, histone lysine methyltransferase)
- SGK1 (serum/glucocorticoid regulated kinase 1)
- SGK3 (serum/glucocorticoid regulated kinase family member 3)
- SLC25A13 (solute carrier family 25 member 13)
- SLC36A4 (solute carrier family 36 member 4)
- SLC3A2 (solute carrier family 3 member 2)
- SNX30 (sorting nexin family member 30)
- SPIDR (scaffold protein involved in DNA repair)
- THAP2 (THAP domain containing 2)
- TMTC2 (transmembrane O-mannosyltransferase targeting cadherins 2)
- TPCN1 (two pore segment channel 1)
- TRMT6 (tRNA methyltransferase 6 non-catalytic subunit)
- TTC17 (tetratricopeptide repeat domain 17)
- TTC7A (tetratricopeptide repeat domain 7A)
- TTL (tubulin tyrosine ligase)
- TTYH3 (tweety family member 3)
- UGGT2 (UDP-glucose glycoprotein glucosyltransferase 2)
- VCAN (versican)
- WDR49 (WD repeat domain 49)
- YPEL2 (yippee like 2)
- ZFHX3 (zinc finger homeobox 3)
- ZNF503 (zinc finger protein 503)
